# Attenuation phase

Organism: Homo sapiens
Source: Harmonizome dataset Reactome Pathways 2014
Set type: pathway

Genes (26):
- HSF1 (heat shock transcription factor 1)
- COL4A6 (collagen type IV alpha 6 chain)
- TNFRSF21 (TNF receptor superfamily member 21)
- HSPA1L (heat shock protein family A (Hsp70) member 1 like)
- UBB (ubiquitin B)
- HSPA6 (heat shock protein family A (Hsp70) member 6)
- HSPA1A (heat shock protein family A (Hsp70) member 1A)
- CRYBA4 (crystallin beta A4)
- HSPA8 (heat shock protein family A (Hsp70) member 8)
- MRPL18 (mitochondrial ribosomal protein L18)
- HSP90AA1 (heat shock protein 90 alpha family class A member 1)
- DNAJB1 (DnaJ heat shock protein family (Hsp40) member B1)
- FKBP4 (FKBP prolyl isomerase 4)
- EP300 (EP300 lysine acetyltransferase)
- HSPA2 (heat shock protein family A (Hsp70) member 2)
- HSPA1B (heat shock protein family A (Hsp70) member 1B)
- HSP90AB1 (heat shock protein 90 alpha family class B member 1)
- SERPINH1 (serpin family H member 1)
- HSBP1 (heat shock factor binding protein 1)
- RLN1 (relaxin 1)
- DNAJB6 (DnaJ heat shock protein family (Hsp40) member B6)
- GML (glycosylphosphatidylinositol anchored molecule like)
- CREBBP (CREB binding lysine acetyltransferase)
- HSPH1 (heat shock protein family H (Hsp110) member 1)
- DEDD2 (death effector domain containing 2)
- PTGES3 (prostaglandin E synthase 3)

Link: http://www.reactome.org/PathwayBrowser/#/R-HSA-3371568
